adenylate cyclase-activating adrenergic receptor signaling pathway involved in heart process (GO:0086023)
Homo sapiens, miEAA, GO Annotations indirect mature

microRNAs (19):
- hsa-miR-8074
- hsa-miR-16-5p
- hsa-miR-211-5p
- hsa-miR-193b-3p
- hsa-miR-6749-3p
- hsa-miR-149-5p
- hsa-miR-423-5p
- hsa-miR-484
- hsa-miR-6832-3p
- hsa-miR-6778-3p
- hsa-miR-183-5p
- hsa-miR-204-5p
- hsa-miR-6792-3p
- hsa-miR-4685-3p
- hsa-miR-1281
- hsa-miR-335-5p
- hsa-miR-4287
- hsa-miR-4691-5p
- hsa-miR-3667-3p
